Set: GOBP_NEGATIVE_REGULATION_OF_T_CELL_MEDIATED_IMMUNITY
Species: Mus musculus
Database: MSigDB 2026.2.Mm, GO biological process
Description: negative regulation of T cell mediated immunity
Exact source: GO:0002710

Members (35):
Cd274, Usp5, Lag3, Ppp3cb, Foxp3, Ifnb1, Hfe, Ptprc, Lao1, Spn, Il7r, Clec4g, Dusp22, Slamf1, Ceacam1, Prkaa1, Il20rb, Ufl1, Arg1, 4930438A08Rik, Fbxo38, Muc4, Mapk3, Tbx21, Ywhag,
Ahr, Cd80, Vsir, Nod2, Smad7, Pdcd1, Klrd1, Il4i1, Nckap1l, Klhl22
